Gene set: Nephrogenic diabetes insipidus
Species: Homo sapiens
Database: Enrichr library Rare Diseases AutoRIF Gene Lists
Set type: genes associated with a disease
Resource: https://amp.pharm.mssm.edu/geneshot/

Genes (167):
AQP1, P2RY2, VPS33B, CTNS, SLC26A4, TRPV1, PTGS2, CA12, DCT, NUCLEOLIN, AQP11, GSK3B, NOS3, NFAT5, CXCR1, MMUT, MAL, NEDD4, SCNN1A, CA9, MIB1, RHO, NEDD4L, POMC, NOS1,
MTOR, CBS, CYP24A1, HEBP1, WFS1, AVP, VAMP2, PDE5A, PTGER4, SLC4A4, MIP, NOS2, AQP5, OCRL, F8, PKD2, TGFB1, MARCO, RHOA, AQP3, APLN, NR1H3, AQP4, CFTR, CLC,
STIM1, CD4, ST14, BCR, SCTR, UBR4, F5, CD14, INA, AQP7, CTNNB1, CASR, SLC12A3, FER, ADRA2A, ACE, MAGED2, PTGS1, CPM, ARRB2, POLL, ARC, AMH, VTA1, CUL5,
TNN, F9, WNT5A, LAMP1, TTPA, REN, CDKN1B, PRKN, OTUD7B, CA2, F2, ARHGAP4, FOXA1, HSD11B2, MIA, AQP2, TYR, PCNA, FOXI1, MYC, PTH1R, ADRA2C, AVPR2, MARS1, TLE5,
CCN2, KEAP1, TSC2, HSPB1, SCD, PGF, HP, G6PD, NFE2L2, DERL1, SLC9A3, CYS1, EGFR, P2RY1, UHRF1, NR1H2, SLC12A1, HBA1, CLCNKB, CYP17A1, SCT, FGF23, RHCG, GALE, KCNJ1,
AQP6, NAA10, TANK, AQP10, PVR, BSND, INS, GPR55, WT1, NFATC3, WNK2, LTK, SSB, VWF, ADORA1, PTH, TRIM23, KY, CLCNKA, SLC14A2, C2, SLC12A2, CCR5, ANG, WNK1,
TRPV4, LAT, BRCA1, CYP21A2, ILK, SOD1, AGT, EGF, P2RY12, TAT, XG, OSM, VCP, UCP1, NPS, L1CAM, AQP8
